microRNA set: Liver cirrhosis biliary
Species: Homo sapiens
Database: miEAA, MNDR precursor

microRNAs (390):
hsa-mir-99b, hsa-mir-323a, hsa-mir-600, hsa-mir-523, hsa-mir-2110, hsa-mir-216a, hsa-mir-29a, hsa-mir-205, hsa-mir-485, hsa-mir-448, hsa-mir-449c, hsa-mir-455, hsa-mir-1260a, hsa-mir-484, hsa-mir-325, hsa-mir-648, hsa-mir-577, hsa-mir-668, hsa-mir-144, hsa-mir-130a, hsa-mir-612, hsa-mir-130b, hsa-mir-599, hsa-mir-302f, hsa-mir-552,
hsa-mir-450b, hsa-mir-451a, hsa-mir-1290, hsa-mir-629, hsa-mir-662, hsa-mir-487a, hsa-mir-187, hsa-mir-500b, hsa-mir-410, hsa-mir-519e, hsa-mir-331, hsa-mir-660, hsa-mir-570, hsa-mir-1273c, hsa-mir-198, hsa-mir-302b, hsa-mir-526b, hsa-mir-488, hsa-mir-193a, hsa-mir-627, hsa-mir-451b, hsa-mir-1256, hsa-mir-561, hsa-mir-188, hsa-mir-769,
hsa-mir-1915, hsa-mir-22, hsa-mir-183, hsa-mir-375, hsa-mir-520a, hsa-mir-758, hsa-mir-27a, hsa-mir-302c, hsa-mir-942, hsa-mir-151a, hsa-mir-1909, hsa-mir-624, hsa-mir-127, hsa-mir-337, hsa-mir-501, hsa-mir-297, hsa-mir-340, hsa-mir-34c, hsa-mir-497, hsa-mir-1231, hsa-mir-603, hsa-mir-146b, hsa-mir-616, hsa-mir-155, hsa-mir-154,
hsa-mir-378c, hsa-mir-200b, hsa-mir-619, hsa-mir-519b, hsa-mir-1180, hsa-mir-518c, hsa-mir-26b, hsa-mir-520b, hsa-mir-760, hsa-mir-574, hsa-mir-320a, hsa-mir-646, hsa-mir-454, hsa-mir-564, hsa-mir-1305, hsa-mir-379, hsa-mir-873, hsa-mir-767, hsa-mir-511, hsa-mir-302d, hsa-mir-222, hsa-mir-149, hsa-mir-3940, hsa-mir-215, hsa-mir-33a,
hsa-mir-608, hsa-mir-621, hsa-mir-378h, hsa-mir-93, hsa-mir-642a, hsa-mir-630, hsa-mir-885, hsa-mir-200c, hsa-mir-1245b, hsa-mir-106b, hsa-mir-95, hsa-mir-524, hsa-mir-650, hsa-mir-30a, hsa-mir-126, hsa-mir-718, hsa-mir-525, hsa-mir-491, hsa-mir-487b, hsa-mir-20b, hsa-mir-145, hsa-mir-136, hsa-mir-544a, hsa-mir-373, hsa-mir-10a,
hsa-mir-181d, hsa-mir-106a, hsa-mir-135b, hsa-mir-378i, hsa-mir-657, hsa-mir-567, hsa-mir-1275, hsa-mir-339, hsa-mir-431, hsa-mir-545, hsa-mir-214, hsa-mir-199b, hsa-mir-1183, hsa-mir-519c, hsa-let-7e, hsa-mir-204, hsa-mir-99a, hsa-mir-421, hsa-mir-200a, hsa-mir-1234, hsa-mir-513c, hsa-mir-744, hsa-mir-502, hsa-mir-221, hsa-mir-1293,
hsa-let-7g, hsa-mir-140, hsa-mir-372, hsa-mir-96, hsa-mir-185, hsa-mir-141, hsa-mir-30e, hsa-mir-654, hsa-mir-1297, hsa-mir-1202, hsa-mir-424, hsa-mir-518f, hsa-mir-1181, hsa-mir-34b, hsa-mir-508, hsa-mir-520f, hsa-mir-611, hsa-mir-944, hsa-mir-33b, hsa-mir-134, hsa-mir-132, hsa-mir-498, hsa-mir-4306, hsa-mir-3163, hsa-mir-520d,
hsa-mir-1266, hsa-mir-711, hsa-mir-4257, hsa-mir-143, hsa-mir-1228, hsa-mir-100, hsa-mir-374a, hsa-mir-596, hsa-mir-569, hsa-mir-874, hsa-mir-376c, hsa-mir-330, hsa-mir-107, hsa-mir-933, hsa-mir-23a, hsa-mir-195, hsa-mir-409, hsa-mir-365a, hsa-mir-499a, hsa-mir-499b, hsa-mir-658, hsa-mir-551a, hsa-mir-335, hsa-mir-663b, hsa-mir-148b,
hsa-mir-151b, hsa-mir-572, hsa-mir-544b, hsa-mir-640, hsa-mir-601, hsa-mir-224, hsa-mir-1246, hsa-mir-1247, hsa-mir-142, hsa-mir-139, hsa-mir-190b, hsa-mir-376b, hsa-mir-592, hsa-mir-1469, hsa-mir-370, hsa-mir-602, hsa-mir-31, hsa-let-7c, hsa-mir-510, hsa-mir-98, hsa-mir-548b, hsa-mir-520h, hsa-mir-208b, hsa-mir-641, hsa-mir-202,
hsa-mir-708, hsa-mir-605, hsa-mir-507, hsa-mir-539, hsa-mir-147b, hsa-mir-671, hsa-mir-146a, hsa-mir-595, hsa-mir-2861, hsa-mir-489, hsa-mir-433, hsa-let-7i, hsa-mir-1249, hsa-mir-661, hsa-mir-520c, hsa-mir-30b, hsa-mir-1296, hsa-mir-1299, hsa-mir-636, hsa-mir-362, hsa-mir-208a, hsa-mir-23b, hsa-mir-637, hsa-mir-938, hsa-mir-196b,
hsa-mir-504, hsa-mir-1229, hsa-mir-1271, hsa-mir-1179, hsa-mir-3186, hsa-mir-935, hsa-mir-517c, hsa-mir-125a, hsa-mir-452, hsa-mir-1207, hsa-mir-663a, hsa-mir-363, hsa-mir-190a, hsa-mir-647, hsa-mir-500a, hsa-mir-2355, hsa-mir-517a, hsa-mir-323b, hsa-mir-1224, hsa-mir-575, hsa-mir-422a, hsa-mir-320e, hsa-mir-1322, hsa-mir-638, hsa-mir-614,
hsa-mir-591, hsa-mir-622, hsa-mir-492, hsa-mir-217, hsa-mir-642b, hsa-mir-148a, hsa-mir-342, hsa-mir-527, hsa-mir-571, hsa-mir-542, hsa-mir-1258, hsa-mir-617, hsa-mir-557, hsa-mir-1827, hsa-mir-216b, hsa-mir-122, hsa-mir-1471, hsa-mir-381, hsa-mir-383, hsa-mir-300, hsa-mir-34a, hsa-mir-610, hsa-mir-655, hsa-mir-1236, hsa-mir-1227,
hsa-mir-425, hsa-mir-520e, hsa-mir-21, hsa-mir-302a, hsa-mir-378a, hsa-mir-506, hsa-mir-520g, hsa-mir-345, hsa-mir-211, hsa-mir-18b, hsa-mir-1245a, hsa-mir-181c, hsa-mir-449a, hsa-mir-589, hsa-mir-365b, hsa-mir-411, hsa-mir-378f, hsa-mir-298, hsa-mir-766, hsa-mir-210, hsa-mir-182, hsa-mir-32, hsa-mir-147a, hsa-mir-186, hsa-mir-378b,
hsa-mir-374b, hsa-mir-3196, hsa-mir-652, hsa-mir-92b, hsa-mir-922, hsa-mir-302e, hsa-mir-582, hsa-mir-191, hsa-let-7d, hsa-mir-1301, hsa-mir-377, hsa-mir-15a, hsa-mir-27b, hsa-mir-301a, hsa-mir-25, hsa-mir-15b, hsa-mir-152, hsa-mir-615, hsa-mir-1303, hsa-mir-548c, hsa-mir-493, hsa-mir-192, hsa-mir-590, hsa-mir-628, hsa-mir-384,
hsa-mir-367, hsa-mir-29c, hsa-mir-659, hsa-mir-18a, hsa-mir-28, hsa-mir-1286, hsa-mir-593, hsa-mir-522, hsa-mir-518e, hsa-mir-635, hsa-mir-10b, hsa-mir-449b, hsa-mir-584, hsa-mir-19a, hsa-mir-371a, hsa-mir-1323, hsa-mir-632, hsa-mir-583, hsa-mir-532, hsa-mir-301b, hsa-mir-429, hsa-mir-598, hsa-mir-378e, hsa-mir-378g, hsa-mir-675,
hsa-mir-503, hsa-mir-765, hsa-mir-518b, hsa-mir-369, hsa-mir-382, hsa-mir-1287, hsa-mir-3148, hsa-mir-633, hsa-mir-625, hsa-mir-495, hsa-mir-513b, hsa-mir-490, hsa-mir-3151, hsa-mir-193b, hsa-mir-338
